Relations of Homo sapiens CBARP in MSigDB transcription factor motif sets, through Pathway Commons

CBARP has its expression controlled by ARNT; E2F1; EGR1; ELK1; MYC; SP1.